NAD+-protein-glutamate ADP-ribosyltransferase activity (GO:0140807)
Rattus norvegicus, miEAA, GO Annotations indirect mature

microRNAs (2):
- rno-miR-7a-5p
- rno-miR-7b
